# SH-4

Organism: Homo sapiens
Source: Harmonizome dataset COSMIC Cell Line Gene Mutation Profiles
Set type: cell line
Association: gene-cell line associations by mutation of gene in cell line
Measurement: gene mutation by data aggregation

Genes (417):
MYH2, SLIT1, B3GALNT1, HEPHL1, DNAJC13, OR4E2, METTL15, KSR2, DNMBP, CASR, NOMO1, FAM149A, HSD17B11, CDC25C, YIPF4, RIPOR2, APOB, KIR2DL3, BLK, CA10, UBR1, ZMYM1, RPTN, NOL4, ZBTB7B,
VSIG10L, MUC5B, TRIM48, GALNTL6, OR4D9, ZFP2, KCNN2, PHC1P1, ASPM, FES, CCT2, RPGRIP1, CACNA2D4, RBM15B, KDM4B, SLC17A9, NUP107, HSPA12A, NLRP3, NEXN, SLC23A3, PRLR, ZNF547, ZP1, SLC22A8,
HIF1A, PHF8, BAG3, RHOBTB1, COL4A5, HLA-DRB5, OTOF, OR5F1, SLC26A4, OR4A5, CACNG5, PPL, TFRC, GBP6, SIM1, CPAMD8, FAM184A, EPB41L4A, DRC5, MUC16, ZHX3, CHRNB4, ARHGEF19, PDCL3, TMEM204,
SYCP2, RBM42, LOXL4, SPTA1, MYCBPAP, OR6K3, TRPM6, IQCB1, OR14K1, CD1A, B3GAT3, E2F8, UNC5B, ZNF229, EXOSC5, F13A1, PEX10, EHBP1L1, CHD6, SHANK2, OBSL1, AHRR, DGKA, SLK, PHLPP1,
TMEM131, ADGRV1, MAS1L, CDH12, SPTB, GRM2, MUC4, FRAS1, PLEKHG4B, H2BC11, WDR36, ATG16L1, DOP1A, ZMYM3, CPNE7, TRIM40, FLJ45831, OR51Q1, CEP295, KIF6, SACK1G, TRO, PIK3CD, ZDHHC7, TOX2,
SLX4, PEX16, PKN2, MT1E, SH3TC1, PLAAT5, SAMD12, FLG, SLC4A2, PARP1, FAT3, FRYL, NWD1, LRP5, SUSD3, PNPLA6, OR2L3, VCF2, AGBL2, ALDH1L1, OR2F2, MTR, HLA-C, RYR2, NACAD,
PLA2G6, ETS1, XRN2, ULK1, CFHR4, PLCZ1, LRP2, OR8K5, DNAH17, OR5T1, CACNA1B, PCDHB8, HTR1A, MYBPC3, ZNF574, PIGR, MAGEC1, WNK3, UNK, VAX1, TTC9B, PDZRN4, KRTAP5-2, PRR14L, THSD7B,
SPZ1, PDE4DIP, GPR75, USP32, PRRC2C, CTRB2, MAGEA12, DHX33, ZNF208, NUDT12, ZBTB38, THPO, KIF26A, ZFP91, PPP2R2B, HLA-DQB1, KIF27, CLCA1, CAMK4, ZNF764, CACNA1I, TVP23A, ADAMTSL3, SETBP1, TENM2,
NPC2, MUC5AC, VWA3B, GATD1, TPTE2, ARAF, CCNYL2, ABCC8, TMEM61, OTOG, SLC25A12, CEL, HCN1, PXK, SYNE1, CACNA2D1, USP6NL, HPX, SYTL2, TMX3, HNRNPCL1, VWDE, ACSF2, IL17RA, FARSB,
WASHC2C, GRID1, CCDC134, TMEM108, NCAM1, POTEJ, TRPV2, SAMD9L, CCDC93, CAPN11, PDE4A, MARK2, SORBS2, ZNF583, FLRT2, BRAF, MAPT, ZDHHC23, DHDH, ZNF470, SPTAN1, FLG2, CKMT1A, MICAL1, OBSCN,
GABRG3, SEC14L3, MFSD6, BSCL2, WWC1, GGT2P, KIAA1671, FCGBP, SLC2A2, NBEAL1, FLVCR2, AP3B2, USP38, ZFP91-CNTF, CMYA5, SMPD3, HIRA, BCL9, PCLO, TF, ADAMTS18, CDC42EP4, URB2, TLL1, GSDMA,
LTBP1, TMEM186, UNC13A, ATF3, PRKCH, VWF, FER1L6, HEXA, DCDC1, TSPAN4, TBX19, CTNNA2, RUVBL1, STAU1, OR8B2, SNX21, DST, RNF170, RNPC3, LRRIQ4, FH, DHX40, ACVRL1, EP400, CLDN17,
LARGE2, GRM3, BHMT, PHLDB1, TBC1D19, CACNA1D, NUP37, TMEM63C, BCL9L, GARNL3, FNDC1, SDR16C5, OR51S1, KRT81, AADACL2, CPN2, UBR5, ZNF557, ZNF48, AURKC, SUZ12, LIPG, ITPKB, GIT2, OR2L1P,
INSRR, RSPH6A, SUCNR1, JAG2, PTPRC, BMP8B, METRNL, PCDHA13, BSN, DNAJB14, RIPOR3, HYDIN, ZNF878, RAP1GDS1, MYO1D, DOK2, CATSPERT, COL18A1, NOTCH4, ZNF730, HLA-A, ZFP64, DNAH11, DENND2A, ALMS1,
ADGRG4, UBASH3A, KDM2B, TRIP12, PTPN13, CDKN2AIP, KNTC1, LAMA5, USP25, ASTN1, CYP11B2, DCAF1, PTP4A3, SLC6A20, NCOA2, LARP4B, ICAM3, VARS1, THBS1, HSF5, BTBD8, POLQ, CLASP2, PZP, GRIN2B,
PIWIL3, LONP1, NLRP1, FAT4, FANCD2, NLRP8, EPG5, OR6B2, NEB, NEXMIF, PSMA6, DDX42, STYXL2, COQ7, TCERG1, OLR1, EWSR1, CDC27, FUBP3, GLRA1, DMC1, CAPN10, PCNT, SLC44A2, PTCD3,
VPS13B, CYP2A6, CSMD1, SLC8A3, EPAS1, SLC6A13, VPS13C, FILIP1L, COL11A2, MROH2B, MGAT3, TINAG, TTN, CARD8, ATP6V1H, KLHDC7A, NUDT18
